# GDP-mannose metabolic process

Organism: Homo sapiens
Source: Gene Ontology annotations
Aspect: biological process
Evidence codes: IDA direct assay; IEA electronic annotation; IGI genetic interaction

The chemical reactions and pathways involving GDP-mannose, a substance composed of mannose in glycosidic linkage with guanosine diphosphate.

Genes annotated directly (4):
- GFUS (GDP-L-fucose synthase): involved in, IDA PMID:9525924
- GMDS (GDP-mannose 4,6-dehydratase): involved in, IDA PMID:9525924; IGI with UniProtKB:Q8K3X3 PMID:9603974; IEA
- GMPPB (GDP-mannose pyrophosphorylase B): involved in, IDA PMID:33986552
- GUK1 (guanylate kinase 1): involved in, IEA

Further genes annotated to more specific terms (6):
GMPPA HK1 MPI PMM1 PMM2 SLC35C1

Identifier: GO:0019673
Synonyms: GDP-mannose metabolism
Parent terms: is a nucleotide-sugar metabolic process
Child terms with annotated genes: GDP-mannose biosynthetic process (6); 'de novo' GDP-L-fucose biosynthetic process (3)
